Organism: Homo sapiens
Source: DSigDB
Evidence: approved drug, ChEMBL activity

Targets (2):
- EHMT2 (euchromatic histone lysine methyltransferase 2): Potency 22387.2 nM
- NPSR1 (neuropeptide S receptor 1): Potency 12589.3 nM

Compound: BROMOCRIPTINE MESYLATE
